# Tissue resident memory T(TRM) cell, Peripheral blood

Organism: Homo sapiens
Source: CellMarker 2.0
Tissue: Peripheral blood
Condition: normal

Marker genes (6):
- FASLG (Fas ligand): experiment (PMID 32610077)
- NUSAP1 (nucleolar and spindle associated protein 1): experiment (PMID 32610077)
- ITGAE (integrin subunit alpha E): reported as CD103; experiment (PMID 35197971)
- CXCR6 (C-X-C motif chemokine receptor 6): experiment (PMID 32610077)
- DUSP4 (dual specificity phosphatase 4): experiment (PMID 32610077)
- CD69 (CD69 molecule): experiment (PMID 35197971)

Papers: Transcriptional and Functional Analysis of CD1c Human Dendritic Cells Identifies a CD163 Subset Priming CD8 CD103 T Cells ++++. Immunity 2020 (PMID 32610077) | Deep Immune Phenotyping and Single-Cell Transcriptomics Allow Identification of Circulating TRM-Like Cells Which Correlate With Liver-Stage Immunity and Vaccine-Induced Protection From Malaria. Frontiers in immunology 2022 (PMID 35197971)
